# purine nucleobase salvage

Organism: Homo sapiens
Source: Gene Ontology annotations
Aspect: biological process
Evidence codes: TAS traceable author statement

Any process that generates purine nucleobases, one of the two classes of nitrogen-containing ring compounds found in DNA and RNA, from derivatives of them without de novo synthesis.

Genes annotated directly (1):
- QNG1 (Q-nucleotide N-glycosylase 1): involved in, TAS

Further genes annotated to more specific terms (3):
APRT, HPRT1, ADA

Identifier: GO:0043096
Synonyms: purine base salvage
Parent terms: is a purine nucleobase biosynthetic process; is a purine-containing compound salvage
Child terms with annotated genes: adenine salvage (1); guanine salvage (1); hypoxanthine salvage (2)
